# solitary median maxillary central incisor

Organism: Xenopus tropicalis
Source: Alliance of Genome Resources disease annotations
Evidence codes: IEA electronic annotation

A tooth disease characterized by single deciduous and parmanent maxillary central incisor that may be isolated or occur with a range of other systemic anomalies that has material basis in heterozygous mutation in SHH on chromosome 7q36.3.

Associated genes (1):
- shh (sonic hedgehog): implicated via orthology, IEA based on SHH (Hsa)

Identifier: DOID:0111380
Synonyms: fused incisors; single central maxillary incisor; single median maxillary central incisor; single upper central incisor; SMMCI; SMMCI syndrome
Parent terms: is a autosomal dominant disease; is a anodontia
